Organism: Homo sapiens
Source: miEAA, miRPathDB GO Biological process mature

microRNAs (8):
hsa-miR-16-5p, hsa-miR-22-3p, hsa-miR-34a-3p, hsa-miR-34a-5p, hsa-miR-429, hsa-miR-4328, hsa-miR-486-5p, hsa-miR-92a-1-5p

microRNA set: regulation of ubiquitin protein ligase activity
